# PD184080

Organism: Homo sapiens
Source: Probes & Drugs

Targets (16):
- GABRA1 (gamma-aminobutyric acid type A receptor subunit alpha1): biochemical pActivity 4.82
- GABRA2 (gamma-aminobutyric acid type A receptor subunit alpha2): biochemical pActivity 4.82
- GABRA3 (gamma-aminobutyric acid type A receptor subunit alpha3): biochemical pActivity 4.82
- GABRA4 (gamma-aminobutyric acid type A receptor subunit alpha4): biochemical pActivity 4.82
- GABRA5 (gamma-aminobutyric acid type A receptor subunit alpha5): biochemical pActivity 4.82
- GABRA6 (gamma-aminobutyric acid type A receptor subunit alpha6): biochemical pActivity 4.82
- GABRB1 (gamma-aminobutyric acid type A receptor subunit beta1): biochemical pActivity 4.82
- GABRB2 (gamma-aminobutyric acid type A receptor subunit beta2): biochemical pActivity 4.82
- GABRB3 (gamma-aminobutyric acid type A receptor subunit beta3): biochemical pActivity 4.82
- GABRD (gamma-aminobutyric acid type A receptor subunit delta): biochemical pActivity 4.82
- GABRE (gamma-aminobutyric acid type A receptor subunit epsilon): biochemical pActivity 4.82
- GABRG1 (gamma-aminobutyric acid type A receptor subunit gamma1): biochemical pActivity 4.82
- GABRG2 (gamma-aminobutyric acid type A receptor subunit gamma2): biochemical pActivity 4.82
- GABRG3 (gamma-aminobutyric acid type A receptor subunit gamma3): biochemical pActivity 4.82
- GABRP (gamma-aminobutyric acid type A receptor subunit pi): biochemical pActivity 4.82
- GABRQ (gamma-aminobutyric acid type A receptor subunit theta): biochemical pActivity 4.82
